KDM1A K562 hg19
Homo sapiens, Enrichr library ENCODE TF ChIP-seq 2015

Set type: target genes near binding peaks of a transcription factor in ChIP experiments
Resource: http://genome.ucsc.edu/ENCODE/downloads.html

Genes (2000):
AAAS, AANAT, AARS2, AASDH, ABCA15P, ABCA2, ABCA5, ABCB7, ABCC10, ABCC5, ABCD3, ABCF3, ABCG2, ABHD18, ACAA1, ACAA2, ACAD11, ACADM, ACBD6, ACD, ACHE, ACOT13, ACOT9, ACOX1, ACOX3,
ACSM3, ACVR2A, ACYP1, ADAM17, ADAT1, ADAT2, ADGRG7, ADGRV1, ADISSP, AFMID, AFTPH, AGGF1, AGL, AGPAT4, AHCTF1, AHI1-DT, AIFM1, AIG1, AIMP1, AJUBA, AK4, AK8, AKAP1, AKAP14, AKAP9,
AKR7A2, ALAD, ALAS2, ALDH16A1, ALDH1B1, ALDH2, ALDH4A1, ALG14, ALKBH2, ALKBH6, ALKBH7, ALKBH8, ALPK1, AMPD2, AMZ2P1, ANAPC10, ANAPC16, ANAPC2, ANAPC7, ANGPTL6, ANKRD26, ANKRD40, ANKS1A, ANXA11, ANXA2,
ANXA4, AOPEP, AP1G1, AP1M1, AP1S1, AP3B1, AP3B2, AP3S2, AP4B1, APC2, APH1A, APOBEC3C, APOBR, APOD, APOOL, APPL2, AQP10, AQP8, AQR, ARF5, ARF6, ARFIP1, ARG2, ARHGAP11A, ARHGAP18,
ARHGEF1, ARHGEF15, ARHGEF2, ARL13B, ARL15, ARL2, ARL2-SNX15, ARL2BP, ARL3, ARMC8, ARMH1, ARNT, ARPC1A, ARV1, ASAH1, ASB16-AS1, ASCC2, ASIC4, ASXL2, ATAD2, ATF2, ATF6, ATF6B, ATF7, ATF7IP2,
ATG10, ATG14, ATG16L2, ATG3, ATOSA, ATP10D, ATP5MG, ATP6V0A1, ATP6V0D1, ATP6V0E1, ATP6V1G2, ATP6V1H, ATP7A, ATP8B3, AUH, AURKAIP1, AVPI1, B3GALT4, B3GNT5, B9D1, BABAM2, BAG1, BAGE, BAGE2, BAGE3,
BAGE4, BAGE5, BAIAP3, BATF2, BBS2, BBS4, BBS5, BBS9, BCL2L11, BCL2L12, BCL2L13, BCL6, BDP1, BEND3, BEND6, BICD1, BIRC2, BIRC3, BIRC6, BIVM, BKGD, BLCAP, BLOC1S2, BLZF1, BNIP3L,
BOD1, BORCS8, BORCS8-MEF2B, BPHL, BPNT1, BRI3BP, BRMS1, BRWD1, BST2, BTBD1, BTBD9, BTD, BTK, BTN2A1, BTN2A3P, BTN3A1, C10orf53, C11orf21, C11orf71, C12orf57, C16orf46, C17orf75, C19orf53, C1orf116, C1orf54,
C2CD2L, C2CD3, C2CD5, C2orf76, C3AR1, C3orf80, C5orf24, C5orf34, C6orf141, C6orf147, C6orf52, C6orf89, C7, C8G, C8orf44, C8orf44-SGK3, C9orf43, C9orf85, CA13, CABIN1, CACNA2D4, CAGE1, CALR, CAMSAP2, CAPN1,
CAPS2, CARD11, CARD19, CARD8, CASC3, CASP2, CASP6, CAST, CAT, CBLL1, CBS, CBX1, CBX2, CC2D1B, CCDC121, CCDC134, CCDC138, CCDC142, CCDC148, CCDC163, CCDC167, CCDC171, CCDC174, CCDC180, CCDC184,
CCDC24, CCDC25, CCDC32, CCDC47, CCDC80, CCDC88C, CCIN, CCL24, CCNA2, CCNB1, CCNB1IP1, CCNC, CCND1, CCND3, CCNDBP1, CCNG1, CCNK, CCNL1, CCNT1, CCRL2, CD200R1L, CD2AP, CD300A, CD37, CD3D,
CD55, CD68, CD83, CDC25C, CDC27, CDC34, CDC40, CDK1, CDKL3, CECR2, CELA2A, CELA2B, CENATAC, CEND1, CENPC, CENPF, CENPK, CENPO, CENPQ, CENPU, CENPW, CEP164, CEP192, CEP57L1, CEP68,
CEP83, CEP85L, CEP89, CEP95, CEP97, CERS2, CETN3, CFAP20, CFAP263, CFAP298, CFAP36, CFAP68, CGB1, CGB2, CHAC2, CHD8, CHEK2, CHMP2A, CHMP5, CHN1, CHP2, CIBAR1, CIBAR1-DT, CIDECP1, CIITA,
CILK1, CINP, CIP2A, CITED2, CIZ1, CKAP2L, CLEC2B, CLIC2, CLP1, CLPTM1, CLSTN1, CLUL1, CMBL, CNNM3, CNOT1, CNOT11, CNOT8, COA4, COASY, COG8, COL6A5, COL8A2, COMMD2, COMMD7, COMMD8,
COPS2, COPS4, COQ5, COQ6, COX11, COX16, COX17, COX5A, COX5B, COX6A1, COX7A2, CPEB3, CPNE9, CR1L, CREB3L3, CREBL2, CREBRF, CREG1, CREM, CRYM, CRYZ, CSE1L, CSRP2, CSTF3, CSTPP1,
CTDSP1, CTNNA1, CTNNB1, CTR9, CTSL, CTTNBP2NL, CTU1, CUTC, CWC15, CWF19L2, CXCL2, CXCL8, CYB5B, CYB5R5, CYBRD1, CYP17A1, CYP2R1, CYP3A5, CYP4V2, CZIB, DBF4, DBI, DBNDD2, DBP, DCAKD,
DCDC1, DCHS2, DCK, DCLRE1A, DCTPP1, DDHD2, DDI2, DDIT3, DDX20, DDX21, DDX27, DDX41, DDX59, DEF6, DEFB132, DELE1, DENND3, DENND4A, DEPDC1, DEPDC1B, DEPDC4, DEPDC7, DES, DFFA, DGCR11,
DGCR5, DHDDS, DHFR, DHX29, DHX9, DIAPH3, DIPK2A, DKFZP434J0226, DLAT, DLEU1, DLL4, DMTF1, DMXL2, DNAJB2, DNAJB5, DNAJB9, DNAJC14, DNAJC16, DNAJC18, DNAJC19, DNAJC24, DNAJC28, DNAJC4, DNAJC8, DNASE2,
DNMT1, DNPH1, DOCK4, DOK1, DORIP1, DPH6, DRAM1, DRAM2, DRC8, DSCR4, DSCR8, DSTYK, DTNBP1, DTWD1, DTWD2, DUS4L, DUSP12, DUSP13B, DUSP21, DUT, DYNC2H1, DYNLL2, DYNLT1, DZIP3, E4F1,
EARS2, EBAG9, ECE1, ECM1, ECPAS, EDEM2, EDN1, EEF1AKMT2, EEF2K, EFCAB7, EFHC2, EFL1, EFNA4, EGF, EGFL7, EIF1B, EIF2AK1, EIF2AK4, EIF2B5, EIF2D, EIF2S1, EIF4G2, EIF5A, EIF5A2, EIPR1,
ELAC1, ELAC2, ELK1, ELMOD3, ELOVL5, ELOVL6, EMC10, EMC2, EMC4, EMC9, EML2, EMP3, ENC1, ENDOD1, ENO1, ENO1-AS1, ENTPD3-AS1, ENTREP3, EOGT, EOLA1, EPB41L5, EPB42, EPCIP-AS1, EPG5, EPOR,
ERAP2, ERBB2, ERBB3, ERBIN, ERCC2, ERCC6, ERCC6L2, ERV3-1, ESCO2, ESS2, ESYT1, ETS2, ETV2, ETV4, EVA1B, EVI2B, EVI5, EWSR1, EXD1, EXOC2, EXOC8, EXOG, EXOSC10, EXTL1, F2RL3,
F8, FA2H, FABP5P3, FADD, FAF2, FAHD1, FAM114A2, FAM124B, FAM135A, FAM199X, FAM216A, FAM227B, FAM234A, FAM241B, FAM47E, FAM76A, FAM76B, FANCC, FANCF, FANCG, FAR1, FARP2, FASTKD5, FAXDC2, FBXL12,
FBXL15, FBXL19-AS1, FBXO17, FBXO22, FBXO44, FBXO46, FBXO9, FBXW11, FBXW2, FCGR2A, FCHSD2, FCRLA, FDPS, FEM1A, FER, FEV, FH, FKBP4, FKBPL, FKTN, FLJ30679, FLJ32224, FLJ33065, FLJ40852, FLJ42351,
FLT3LG, FLVCR1, FLVCR1-DT, FMC1, FNBP4, FNTA, FOSL2, FRG1BP, FRYL, FSBP, FSD1L, FUCA1, FUNDC1, FUT2BP, FUT4, FXN, FYN, FZD1, FZD2, FZD3, G6PC3, GABPB2, GAD1, GADD45G, GADD45GIP1,
GAL3ST3, GALK2, GALM, GALNT16, GAN, GANC, GAR1, GARS1, GAS2L3, GBF1, GBP2, GCSH, GDF15, GEMIN7, GEMIN8P4, GEN1, GET1, GFER, GFOD2, GGCT, GHITM, GHRL, GIN1, GLB1, GLE1,
GLI4, GMEB1, GMNN, GMPR, GNG5, GOLGA4, GOLGA5, GOLPH3L, GOPC, GORAB, GORASP2, GOT2, GP1BB, GP6, GPALPP1, GPATCH4, GPKOW, GPN3, GPR19, GPR85, GPRC5A, GSTA4, GSTK1, GSTM4, GSTO1,
GTF3C5, GTPBP3, GTSF1, GUCY2EP, GUK1, GXYLT1, GYPE, GYS1, H1-3, H2AC25, H2BC26, H3-3A, H3P6, H4C3, H4C4, H4C8, H6PD, HACL1, HACL2, HAGH, HAT1, HAUS2, HAUS4, HAX1, HBD,
HCFC2, HCG11, HDAC1, HELB, HELLS, HEMK1, HEPH, HES1, HEYL, HFE, HFM1, HGSNAT, HIBCH, HIGD2B, HILPDA, HIPK1, HIVEP2, HJV, HKDC1, HLA-E, HLCS, HMG20B, HMGB1, HMOX2, HNRNPA1L2,
HNRNPH3, HNRNPR, HNRNPUL1, HPD, HPF1, HPS3, HPS4, HPS6, HSCB, HSD17B10, HSD17B11, HSPA13, HSPA1L, HSPE1, HSPE1-MOB4, HYKK, ICAM1, ICAM4, ICE2, ID3, IDH3G, IER3IP1, IFI16, IFI35, IFI6,
IFNAR1, IFNGR1, IFT140, IFT172, IFT56, IFTAP, IGF1, IGFL2, IGHMBP2, IKBIP, IL17RC, IL6, IL9R, IMPA1, ING4, INHA, INO80C, INSIG1, INSIG2, INSM2, INSRR, INTS14, INTS2, INTS5, IQCE,
IQGAP1, IQUB, IRAG1-AS1, IRF2, IRF2BPL, IRF6, IRF9, IRGQ, ISL2, ITFG1, ITGAV, ITGB3BP, ITM2A, ITPA, ITSN1, JADE2, JAK1, JMJD1C, JMJD7, JMJD7-PLA2G4B, JOSD2, JPT1, JPX, KAT6B, KBTBD2,
KBTBD7, KCNC4, KCTD20, KDM1A, KDM2B, KDM3A, KDM3B, KDM4A, KDM4D, KDM8, KEL, KGD4, KHDC1, KIAA0319, KIAA0319L, KIAA0586, KIAA1328, KIAA1586, KIF21A, KIF26B, KIF27, KIF2A, KIF3A, KIF7, KIF9,
KIFBP, KISS1R, KLHDC1, KLHDC10, KLHDC3, KLHL12, KLHL17, KLHL18, KLHL27, KLHL42, KLHL7, KLHL8, KLK1, KMT2A, KMT2E, KMT2E-AS1, KNL1, KPNB1, KRAS, KXD1, KYAT1, LAMTOR4, LAMTOR5, LANCL2, LAP3,
LAPTM4A, LARP4, LARS1, LATS1, LBH, LDHB, LDLR, LEF1, LENG1, LEPROTL1, LETM1, LETMD1, LGALS1, LGALS12, LGALS2, LGALS8-AS1, LGMN, LHFPL4, LHX4, LIMK2, LINC00265, LINC00339, LINC00410, LINC00471, LINC00482,
LINC00526, LINC01465, LIX1L, LMBR1L, LMNB1, LOC100128338, LOC100130581, LOC100131067, LOC100131089, LOC100131434, LOC100133315, LOC100133445, LOC100133991, LOC100134229, LOC100144603, LOC100287177, LOC100287944, LOC100288842, LOC100289178, LOC100292680, LOC100335030, LOC100499177, LOC100499484, LOC100505549, LOC100505666,
LOC100505676, LOC100505687, LOC100505702, LOC100505738, LOC100505854, LOC100506207, LOC100506305, LOC100506368, LOC100506776, LOC100506810, LOC100506866, LOC100507050, LOC100507173, LOC100507250, LOC100507299, LOC100507300, LOC100507373, LOC100507377, LOC100507466, LOC100507495, LOC100630918, LOC144486, LOC145783, LOC147727, LOC148709,
LOC150776, LOC151534, LOC257358, LOC257396, LOC284080, LOC284385, LOC284801, LOC286059, LOC338739, LOC339290, LOC388553, LOC400548, LOC400891, LOC401109, LOC440288, LOC440356, LOC441461, LOC643770, LOC647323, LOC652276, LOC727710, LOC728613, LOC728730, LOC729506, LOC730101,
LOC731779, LPAR5, LPGAT1, LRIF1, LRIG2, LRP1, LRRC25, LRRC57, LRRC58, LRRC61, LRRC8A, LRTOMT, LSM3, LTA4H, LTBR, LTN1, LUC7L2, LUZP1, LY6S-AS1, LY96, LYRM2, LYRM4, LYSMD1, LYZ, LZTR1,
M6PR, MACROD1, MACROH2A1, MAD1L1, MAN1A2, MANBA, MAP1LC3B2, MAP2K1, MAP3K8, MAP4K3, MAP4K5, MAP7, MAPK14, MARCHF3, MARCHF5, MAT2A, MAT2B, MATCAP2, MAVS, MBIP, MBOAT4, MCCC1, MCCC2, MCFD2, MCIDAS,
MCM8, MDC1, MDM2, MDM4, MDN1, MDP1, MEA1, MEAK7, MECR, MED20, MED29, MED8, MEF2A, MEIS2, MEX3B, MFAP3, MFGE8, MFN2, MGA, MICOS10, MICOS10-NBL1, MIDEAS, MIF, MINDY2, MINDY3,
MIR1205, MIR1208, MIR1286, MIR155, MIR181A2HG, MIR3160-1, MIR3160-2, MIR3178, MIR3648-1, MIR3678, MIR378D2, MIR3917, MIR3939, MIR4252, MIR4256, MIR4263, MIR4322, MIR4505, MIR4515, MIR4648, MIR4674, MIR4690, MIR4706, MIR4707, MIR4741,
MIR4754, MIR626, MIS18A, MKNK1, MKS1, MLF1, MLLT10P1, MMACHC, MMUT, MOB3A, MOB3C, MOCS2, MORC3, MOSPD1, MOSPD2, MPC2, MPDU1, MPZL3, MR1, MRNIP, MRPL16, MRPL17, MRPL21, MRPL34, MRPL38,
MRPL48, MRPL52, MRPS10, MRPS12, MRPS15, MRPS18A, MRPS23, MS4A3, MT2A, MTF2, MTFR1, MTFR2, MTIF3, MTMR11, MTMR12, MTPAP, MTREX, MTRF1L, MYB, MYD88, MYL12A, MYLK3, MYO18B, MYO9A, NAA16,
NAA50, NAGA, NAP1L1, NAPA, NAPEPLD, NARS2, NAT10, NCAPG2, NCEH1, NCKAP1L, NCOA3, NCR1, NCS1, NDFIP2, NDUFA12, NDUFA13, NDUFAF1, NDUFB9, NDUFS7, NDUFV3, NEDD1, NEFH, NEK6, NEK9, NEMP2,
NEU1, NEU3, NEURL2, NEUROG2, NFIA, NFKBIA, NFKBIB, NFKBIL1, NFU1, NHLRC4, NIF3L1, NIP7, NIPAL1, NIPAL3, NIT2, NKAP, NME7, NMI, NMNAT1, NMRAL1, NMT1, NOA1, NOL11, NOL7, NOP10,
NOSIP, NOTCH1, NPHP1, NPL, NQO1, NR0B2, NR1D1, NR2C1, NR2C2AP, NRAS, NRBF2, NRBP1, NRM, NRN1L, NRROS, NRXN2, NSL1, NSMF, NSUN3, NT5C, NTHL1, NUDCD3, NUDT14, NUDT15, NUDT9,
NUF2, NUFIP1, NUP107, NUP35, NUP43, NUP58, NUSAP1, NUTF2, NXT2, OCIAD1, ODAD3, ODAD4, ODR4, OGT, OIP5, OPA1, OPHN1, OR52B6, ORAI3, ORC1, ORC4, OSGIN1, OSGIN2, OSR2, OTUB1,
OTUD5, P2RX6P, PAAF1, PABIR3, PABPC1L, PACC1, PAIP2, PAK1IP1, PAN3, PANK2, PARD6A, PARK7, PARP2, PARP4, PARS2, PBX1, PCK2, PCOLCE, PCSK9, PCYOX1L, PCYT1A, PDAP1, PDCD2L, PDCL3, PDE4A,
PDE8A, PDIA4, PDIA6, PDSS2, PDXDC1, PELI3, PERP, PEX13, PEX26, PEX3, PEX6, PFAS, PFKFB2, PGAP3, PGGT1B, PGLS, PGPEP1, PHAF1, PHC3, PHF10, PHGDH, PHIP, PHKB, PI4KB, PIAS1,
PIERCE1, PIGM, PIGS, PIGX, PIK3R2, PIK3R3, PINX1, PIR, PKD2L2, PKLR, PKN3, PLAAT3, PLAGL2, PLAUR, PLBD2, PLCXD2, PLEKHA3, PLEKHA8, PLGRKT, PLIN3, PLK3, PLOD3, PLPP6, PLSCR1, PLVAP,
PMM1, PMPCB, PNMT, PNP, PNPLA4, POC1B, POC1B-GALNT4, POC5, POFUT3, POGLUT2, POGLUT3, POLD3, POLD4, POLE3, POLE4, POLI, POLR2B, POLR2D, POLR2I, POLR3A, POLR3B, POLR3G, POMGNT2, POP4, POP5,
POP7, PORCN, POT1, PPCDC, PPHLN1, PPIC, PPID, PPM1D, PPM1K, PPME1, PPP1CB, PPP1R14D, PPP1R7, PPP1R8, PPP2CB, PPP2R1A, PPP3CA-DT, PPP4R3B, PPT1, PPWD1, PRCC, PRDM10, PRDX5, PRELID2, PRKAB2,
PRKAR1A, PRKAR2B, PRKCI, PRKRIP1, PRMT7, PROCA1, PRPF38A, PRPF40A, PRPSAP1, PRR11, PRR14, PRR19, PRRC2C, PRSS16, PRSS33, PRTFDC1, PSAP, PSAT1, PSD4, PSMA3-AS1, PSMB7, PSMD14, PSPH, PTAR1, PTCH2,
PTGDR2, PTGFRN, PTGR2, PTGR3, PTK7, PTP4A2, PTPN23, PTRHD1, PUM1, PXT1, PYCR3, PYGL, PYM1, QDPR, QSOX1, QTRT2, RAB14, RAB19, RAB2B, RAB33B, RAB3A, RAB3GAP2, RAB5IF, RABGAP1L, RAC1,
RAD23B, RAD51AP2, RAD52, RAD54B, RAD9B, RAI14, RALB, RALGAPB, RALGPS1, RANBP3, RAPGEF6, RASGEF1B, RBBP4, RBBP8, RBBP9, RBFA, RBM19, RBM23, RBM27, RBM28, RBM3, RBM33, RBM34, RC3H2, RCC1,
RCN2, RCOR3, RCSD1, RETSAT, RFC1, RFX5, RGS5, RHAG, RHBDD1, RHBDD3, RHOV, RIF1, RIGI, RILPL2, RLF, RLN3, RNASE1, RNASE7, RNASEH1, RNASEH1-DT, RNF123, RNF125, RNF139, RNF141, RNF19A,
RNF19B, RNF20, RNF40, RNF41, RNFT2, RNPC3, RNU11, ROCK1P1, ROR2, RPAP1, RPGRIP1L, RPL10A, RPL35, RPL39L, RPP40, RPPH1, RPRD2, RPS15, RPS26, RPS6, RPS8, RRS1, RSL24D1, RSPH1, RSU1,
RTF2, RTL8A, RTL9, RTN4, RTTN, RWDD1, S100Z, S1PR1, SAC3D1, SACK1A, SACK1D, SAGE1, SAMSN1, SAMTOR, SANBR, SAR1B, SARS2, SASS6, SAT2, SAXO2, SCARB2, SCARNA2, SCG5, SCMH1, SCN9A,
SCNM1, SDC2, SDCCAG8, SDE2, SDHB, SDSL, SEC22A, SEC22C, SEC23A, SEC24A, SEC24C, SEC61A2, SECISBP2L, SELENOH, SELENOI, SELENOS, SELENOW, SENP2, SEPTIN7, SERF2-C15ORF63, SERPINB1, SERPINF1, SERTAD1, SERTAD3, SETD7,
SETD9, SF1, SF3A2, SF3A3, SF3B4, SFI1, SFT2D2, SH2B3, SH2D3A, SH2D3C, SH3BGRL2, SH3GL3, SHFL, SHOX2, SIAH2, SIGLEC17P, SIGLEC6, SIL1, SIPA1, SIRT2, SIX5, SKA2, SKIC3, SLC10A7, SLC12A6,
SLC12A9, SLC16A1, SLC18B1, SLC20A1, SLC22A11, SLC22A4, SLC25A13, SLC25A16, SLC25A19, SLC25A20, SLC25A21, SLC25A29, SLC25A36, SLC25A37, SLC25A40, SLC25A44, SLC25A45, SLC25A51, SLC26A2, SLC2A1, SLC2A3, SLC30A5, SLC30A9, SLC33A1, SLC35A2,
SLC35E3, SLC35F5, SLC38A9, SLC39A3, SLC43A1, SLC43A2, SLC45A4, SLC46A3, SLC66A1, SLC7A11, SLC7A6OS, SLC8A2, SLC9A6, SLC9A8, SLC9B1, SLEAR, SLMAP, SLTM, SMAD5, SMARCC1, SMC5, SMC6, SMG7-AS1, SMIM14, SMIM15,
SMIM20, SMIM24, SMPD1, SMPD2, SNAI2, SNAI3, SNAPC5, SNAR-G1, SNAR-G2, SND1-IT1, SNHG12, SNHG3, SNHG7, SNORA26, SNORD75, SNORD76, SNRNP70, SNRPD2, SNRPF, SNX11, SNX14, SNX16, SNX21, SNX29, SNX3,
SOAT1, SOCS2, SP140L, SP4, SPACA9, SPAG4, SPATS1, SPINK4, SPOCD1, SPRED1, SPRED2, SPRING1, SPRYD3, SRCAP, SRGN, SRP14, SRP9, SRPK1, SRRD, SRSF3, SRSF4, SRSF5, SS18, SSBP1, SSNA1,
SSR1, SSU72, ST20, ST6GALNAC1, STAR, STARD4, STARD7, STAT6, STEAP3, STIM2, STK26, STMN1, STRADA, STUB1, STX12, STX7, SUGT1, SULT1A2, SUMO2, SUPT16H, SUPT3H, SUPT5H, SURF6, SUSD1, SYCP2L,
SYN1, SYNGAP1, SYNJ2BP, SYNJ2BP-COX16, SYNRG, SYP, SYT5, TAF1, TAF11, TAF13, TAF1A, TAF1B, TAF1D, TAF4B, TAF6, TANGO6, TARS1, TATDN1, TATDN3, TBCA, TBCCD1, TBK1, TBKBP1, TBL1X, TBL1XR1,
TBP, TCF12, TCF7L2, TCOF1, TDP2, TDRD7, TEC, TECPR2, TEF, TERF1, TERF2, TEX264, TEX9, TFAM, TFAP4, TFIP11, TFPI, THADA, THAP3, THAP5, THAP8, THAP9, THEM4, THOC1, THOC6,
THRAP3, THSD1P1, TICAM2, TIGAR, TIMELESS, TIMM9, TK1, TKT, TLNRD1, TM2D1, TM7SF3, TMBIM1, TMBIM6, TMCO6, TMED2, TMED7, TMED7-TICAM2, TMED9, TMEM100, TMEM101, TMEM106B, TMEM106C, TMEM120A, TMEM126B, TMEM135,
TMEM143, TMEM14C, TMEM156, TMEM161A, TMEM181, TMEM184C, TMEM198B, TMEM248, TMEM25, TMEM267, TMEM33, TMEM35B, TMEM39B, TMEM41B, TMEM53, TMEM62, TMEM64, TMEM67, TMEM87A, TMEM87B, TMOD1, TMPO, TMPRSS11F, TNFRSF1A, TNPO1,
TOB1, TOB2P1, TOMM20, TOMM70, TOP1, TOP6BL, TOR1AIP1, TOR1AIP2, TOR2A, TOR4A, TOX4, TPGS2, TPH2, TPP1, TRA2A, TRAF5, TRAFD1, TRAM2, TRAPPC12, TRAPPC6A, TRAPPC6B, TRAPPC8, TRIAP1, TRIB1, TRIM13,
TRIM14, TRIM37, TRIM38, TRIM45, TRIM5, TRIM56, TRIM58, TRIM6-TRIM34, TRIOBP, TRIP4, TRIP6, TRIR, TRMT10B, TRMT44, TRNP1, TRPC4AP, TRPM7, TSC22D4, TSPAN15, TSPAN31, TSPAN32, TSPYL4, TTC13, TTC21B, TTC27,
TTC31, TTC32, TTC9B, TTLL6, TUBA1A, TUBA1C, TUBBP5, TUFT1, TUSC3, TXLNA, TXLNG, TXN, TXNDC2, TXNL4B, TYROBP, U2AF1, UBA5, UBA6, UBA6-DT, UBAP2, UBASH3A, UBC, UBE2A, UBE2B, UBE2K,
UBE2L6, UBE2Q2P1, UBE2V1, UBE2W, UBL7, UBLCP1, UBN2, UBOX5, UBQLN1, UBR3, UBXN11, UBXN8, UCHL3, UCP2, UEVLD, UIMC1, ULBP1, ULK3, UNC13B, UNC93B1, UPF2, UQCRC2, USO1, USP1, USP32,
USP46, USP6NL, USP8, USP9X, USPL1, UTP14A, UTP25, VCL, VDAC2, VEGFA, VEGFD, VGLL4, VIM, VIRMA, VMA22, VPS13C, VPS18, VPS26C, VPS29, VPS33A, VPS45, VPS4A, VPS50, VRK3, VSIG10,
VSTM4, VTN, VTRNA1-1, VTRNA1-2, VTRNA1-3, WBP4, WDR13, WDR19, WDR33, WDR55, WDR6, WDR62, WDR76, WDR91, WDSUB1, WHAMM, WIPI1, WNT10B, WWOX, XPC, XPO6, XRN1, YEATS4, YIPF4, YLPM1,
YPEL5, YTHDC2, YTHDF2, YWHAE, YWHAG, ZBED11, ZBED5, ZBED8, ZBED8L, ZBTB1, ZBTB11, ZBTB17, ZBTB21, ZBTB26, ZBTB35, ZBTB41, ZBTB6, ZC2HC1C, ZC3H13, ZC3H3, ZC3H8, ZCCHC10, ZCCHC12, ZCCHC4, ZCCHC8,
ZCCHC9, ZCRB1, ZDHHC5, ZEB1, ZEB1-AS1, ZFAND6, ZFP1, ZFP62, ZFYVE16, ZHX1-C8orf76, ZKSCAN8, ZMYM1, ZNF142, ZNF18, ZNF215, ZNF24, ZNF25, ZNF250, ZNF252P, ZNF253, ZNF263, ZNF266, ZNF271P, ZNF292, ZNF296,
ZNF322, ZNF326, ZNF33A, ZNF33B, ZNF34, ZNF346, ZNF35, ZNF354B, ZNF391, ZNF398, ZNF410, ZNF419, ZNF425, ZNF441, ZNF446, ZNF45, ZNF484, ZNF507, ZNF512, ZNF514, ZNF518A, ZNF555, ZNF575, ZNF576, ZNF595,
ZNF621, ZNF641, ZNF644, ZNF653, ZNF655, ZNF684, ZNF688, ZNF718, ZNF74, ZNF740, ZNF747, ZNF770, ZNF771, ZNF786, ZNF8, ZNF821, ZNF823, ZNF83, ZNF837, ZNF846, ZNHIT1, ZNRF1, ZSCAN30, ZSCAN9, ZSWIM1
